Organism: Homo sapiens
Source: Human Phenotype Ontology gene annotations

Genes with this phenotype in their diseases (3):
- RPS26 (ribosomal protein S26): Diamond-Blackfan anemia 10 (OMIM:613309, 3/8)
- EPO (erythropoietin): Diamond-Blackfan anemia-like (OMIM:617911, 1/1)
- RPL18 (ribosomal protein L18): Diamond-Blackfan anemia 18 (OMIM:618310, 2/2)

Phenotype: Steroid-responsive anemia
Amelioration of anemia upon treatment with a steroid medication.
Identifier: HP:0033074
Synonyms: Prednisone-responsive anaemia; Prednisone-responsive anemia; Steroid-responsive anaemia
Parent terms: is a Anemia
